Disease: Kuhnt-Junius degeneration
Species: Rattus norvegicus
Database: Alliance of Genome Resources disease annotations
Description: A form of RETINAL DEGENERATION in which abnormal CHOROIDAL NEOVASCULARIZATION occurs under the RETINA and MACULA LUTEA, causing bleeding and leaking of fluid. This leads to bulging and or lifting of the macula and the distortion or destruction of central vision.
Identifier: DOID:10873
Synonyms: exudative age-related macular degeneration; Exudative Macular Degeneration; exudative senile macular degeneration of retina; Neovascular Age-Related Macular Degeneration; Wet Macular Degeneration; Wet Macular Degenerations
Parent terms: is a degeneration of macula and posterior pole; is a macular degeneration
Evidence codes: IEA electronic annotation

Associated genes (30):
- Pdgfrb (platelet derived growth factor receptor beta): marker via orthology, IEA based on PDGFRB (Hsa)
- Tlr2 (toll-like receptor 2): marker via orthology, IEA based on TLR2 (Hsa)
- Loxl1 (lysyl oxidase-like 1): implicated via orthology, IEA based on LOXL1 (Hsa)
- Gstm1 (glutathione S-transferase mu 1): implicated via orthology, IEA based on GSTM1 (Hsa)
- Gstp1 (glutathione S-transferase pi 1): implicated via orthology, IEA based on GSTP1 (Hsa)
- Apoe (apolipoprotein E): implicated via orthology, IEA based on APOE (Hsa)
- Gstm2 (glutathione S-transferase mu 2): implicated via orthology, IEA based on GSTM1 (Hsa)
- C3 (complement C3): implicated via orthology, IEA based on C3 (Hsa)
- Kdr (kinase insert domain receptor): implicated via orthology, IEA based on KDR (Hsa)
- Cfi (complement factor I): implicated via orthology, IEA based on CFI (Hsa)
- Vegfa (vascular endothelial growth factor A): implicated via orthology, IEA based on VEGFA (Hsa)
- Anxa5 (annexin A5): marker via orthology, IEA based on ANXA5 (Hsa)
- Ccl2 (C-C motif chemokine ligand 2): marker via orthology, IEA based on CCL2 (Hsa)
- Tlr3 (toll-like receptor 3): marker via orthology, IEA based on TLR3 (Hsa)
- Igf1 (insulin-like growth factor 1): marker via orthology, IEA based on IGF1 (Hsa)
- Htra1 (HtrA serine peptidase 1): implicated via orthology, IEA based on HTRA1 (Hsa)
- Flt1 (Fms related receptor tyrosine kinase 1): implicated via orthology, IEA based on FLT1 (Hsa) | marker via orthology, IEA based on FLT1 (Hsa)
- Gstt1 (glutathione S-transferase theta 1): implicated via orthology, IEA based on GSTT1 (Hsa)
- Igfbp2 (insulin-like growth factor binding protein 2): marker via orthology, IEA based on IGFBP2 (Hsa)
- Nos3 (nitric oxide synthase 3): implicated via orthology, IEA based on NOS3 (Hsa)
- Ccl12 (C-C motif chemokine ligand 12): marker via orthology, IEA based on CCL2 (Hsa)
- Sod2 (superoxide dismutase 2): implicated via orthology, IEA based on SOD2 (Hsa)
- Crp (C-reactive protein): implicated via orthology, IEA based on CRP (Hsa)
- Il6 (interleukin 6): marker via orthology, IEA based on IL6 (Hsa)
- Pon1 (paraoxonase 1): marker via orthology, IEA based on PON1 (Hsa) | implicated via orthology, IEA based on PON1 (Hsa)
- Pdgfb (platelet derived growth factor subunit B): marker via orthology, IEA based on PDGFB (Hsa)
- Ccr2 (C-C motif chemokine receptor 2): marker via orthology, IEA based on CCR2 (Hsa)
- Igf1r (insulin-like growth factor 1 receptor): marker via orthology, IEA based on IGF1R (Hsa)
- Mthfr (methylenetetrahydrofolate reductase): implicated via orthology, IEA based on MTHFR (Hsa)
- Eln (elastin): implicated via orthology, IEA based on ELN (Hsa)
